distal medullary amacrine neuron Dm4
Drosophila melanogaster, FlyBase phenotype annotations (phenotypic class, or the anatomical structure affected)

Distal medullary wide-field amacrine neuron whose cell body is located in the anterior region of the cell body rind of the medulla. The main neurite extends into M6, and then turns back to arborize in the boundary between M5 and M6, and in M3B, with mixed morphology arborizations. The arbor varies in shape between cells, covering around 21 columns, but with these areas tiling. It is located in a central position in the column, surrounded by the terminal of photoreceptors R7 and R8, with the cell boundaries following the column boundaries. There are around 40 Dm4 neurons per hemisphere. They are glutamatergic (Davis et al., 2020).

Identifier: FBbt:00003771
Synonyms: Dm4
Parent terms: is a distal medullary amacrine neuron; is a Notch OFF hemilineage secondary neuron; is a adult glutamatergic neuron; is a optic lobe wide-field columnar neuron

Genes whose perturbation gives this phenotype (3):
- dpr10 (defective proboscis extension response 10): dpr10<+10F> (adult stage, increased number) PMID:35385751
- dpr6 (defective proboscis extension response 6): dpr6<null> (adult stage, decreased number) PMID:35385751
- DIP-alpha (Dpr-interacting protein alpha): DIP-α<+2F> (adult stage, increased number) PMID:35385751; DIP-α<null1> (adult stage, decreased number) PMID:35385751
